# cervical

Organism: Homo sapiens
Source: Harmonizome dataset GeneRIF Biological Term Annotations
Set type: biological term
Association: gene-biological term associations from literature-supported statements describing functions of genes
Measurement: association by literature curation

Genes (862):
ABCF2, ACADVL, ACKR3, ACTA1, ADCYAP1, ADCYAP1R1, ADIPOR1, AGER, AGR2, AKAP4, AKNA, AKR1B10, AKR1C1, AKR1C2, AKR1C3, AKT1, AKTIP, ALDH1A1, AMOTL1, ANG, ANGPT1, ANGPT2, ANXA1, APAF1, APC,
APEX1, API5, APOBEC3A, APOBEC3B, APOBEC3C, APOBEC3D, APOBEC3F, APOBEC3G, APOBEC3H, APOE, AQP1, AQP3, AQP4, AQP5, AQP8, AREG, ARID1A, ARL6IP1, ARNT, ATAD3A, ATM, ATP7A, ATRAID, AURKA, AURKB,
AXIN1, AXL, BAK1, BAX, BCL10, BCL2, BCL3, BDNF, BECN1, BHMT, BIRC2, BIRC5, BIRC7, BLCAP, BMI1, BMP1, BMP2, BMP4, BNIP3, BRAF, BRIP1, BRMS1, BSG, C1GALT1C1, C1QBP,
CA12, CA9, CACNA2D2, CADM1, CAMKK2, CARD9, CASP2, CASP3, CASP5, CASP8, CASZ1, CAV1, CCDC7, CCL19, CCL2, CCL21, CCN3, CCNA1, CCNB1, CCND1, CCND3, CCNE1, CCNL1, CCR2, CCR5,
CCR7, CD226, CD24, CD247, CD274, CD28, CD34, CD4, CD40, CD44, CD46, CD55, CD74, CD82, CD83, CD86, CD8A, CD93, CDC20, CDC6, CDH1, CDH13, CDKN1A, CDKN1B, CDKN2A,
CDKN3, CDX2, CEACAM1, CEBPA, CEBPB, CFLAR, CFTR, CGB3, CHAF1B, CHEK1, CHFR, CHI3L1, CHKA, CHL1, CHRNA5, CHRNB1, CHST4, CHUK, CIP2A, CISD2, CIZ1, CLDN1, CLDN7, CLSPN, CLU,
CMA1, CNKSR1, COL18A1, COL1A1, COL1A2, COL25A1, COL2A1, COL3A1, CREB3, CRH, CRP, CST6, CTDSPL, CTLA4, CTNNB1, CTNND1, CTSB, CTSD, CTSF, CTSK, CTSL, CTSS, CXADR, CXCL10, CXCL11,
CXCL12, CXCL8, CXCL9, CXCR3, CXCR4, CYP17A1, CYP1A1, CYP1B1, CYP2D6, DAPK1, DAXX, DDX53, DEFB4A, DEK, DHFR, DHRS4, DICER1, DKK1, DKK3, DLG1, DNAJC9, DNM2, DNMT1, DNMT3A, DNMT3B,
DNMT3L, DOC2B, DPYD, DPYSL5, DROSHA, DSP, DTX3L, DVL1, DVL3, DYRK1A, DYT7, E2F1, EBAG9, EDNRA, EFEMP1, EFEMP2, EFNB2, EGF, EGFR, EIF4A1, EIF4E, ELANE, ELAVL1, ELK1, ENAH,
ENG, ENO2, ENOX2, EP300, EPAS1, EPCAM, EPHA1, EPHA2, EPHB2, EPHB4, EPO, EPOR, EPS8, ERAP1, ERBB2, ERBB4, ERCC1, ERCC2, ERCC4, ERCC5, ESR1, ESR2, ESRRA, ETS1, EXO1,
EZH2, EZR, F2RL1, F5, FAM162A, FANCC, FANCF, FANCL, FAS, FASLG, FCGR1A, FCGR3A, FGF13, FGF2, FGFR2, FHIT, FKBP6, FLT1, FLT4, FN1, FOS, FOSL1, FOXC2, FOXL2, FOXM1,
FOXP1, FOXP3, FSCN1, FXYD5, GALNT7, GATA3, GDF1, GDF15, GGH, GHR, GJA1, GLI1, GLI3, GLS2, GNL3, GPX3, GRB10, GRPR, GSK3B, GSTA4, GSTM1, GSTP1, GSTT1, GZMB, H2AX,
HAS1, HAS2, HAVCR2, HDAC1, HECW2, HES1, HES5, HGF, HIF1A, HILPDA, HIPK2, HK2, HLA-A, HLA-B, HLA-C, HLA-DPA1, HLA-DPB1, HLA-DQA1, HLA-DQB1, HLA-DRB1, HLA-E, HLA-G, HMGB1, HMMR, HOXA1,
HOXA11, HOXA9, HOXB4, HOXB7, HOXC10, HOXC8, HP, HPGD, HPSE, HRAS, HSPB1, HSPD1, ICAM1, ICAM3, ICOS, ID1, IDO1, IDUA, IFITM1, IFNA1, IFNA17, IFNB1, IFNG, IFNK, IFNL1,
IFNLR1, IGF1, IGF1R, IGF2, IGF2BP3, IGFBP1, IGFBP3, IGFBP5, IHH, IL10, IL10RA, IL10RB, IL12A, IL12B, IL12RB1, IL17A, IL18, IL18R1, IL1A, IL1B, IL1R2, IL1RN, IL2, IL4, IL4R,
IL6, IL6R, IMP3, INHBA, INHBB, INHBE, INS, INSR, IRF1, ITGA2B, ITGA5, ITGAV, ITGB1, ITGB3, ITIH2, ITPKC, JAG1, JAK3, JUN, KATNAL2, KCNH1, KCNIP3, KDR, KHDRBS1, KISS1,
KISS1R, KL, KLF13, KLF4, KLK1, KLK7, KLK8, KLRC2, KLRK1, KMT2E, KPNA2, KPNB1, KRAS, KRT13, KRT18, KRT7, LAMB3, LAMC2, LAMP3, LAPTM4B, LCN2, LDOC1, LEP, LGALS1, LGALS3,
LGALS9, LHCGR, LHX3, LHX4, LHX6, LIG1, LIG4, LIMK1, LIPC, LMNA, LMX1A, LONP1, LOX, LOXL1, LRIG1, LRIG2, LRIG3, LTA, LTO1, LUM, MAL, MALAT1, MAML1, MAP1LC3A, MAP2K4,
MAPDA, MAPK1, MAPK14, MAPK3, MAPK8, MBD4, MBL2, MCL1, MCM5, MCM7, MDC1, MDM2, MEFV, MEG3, MEST, MET, MFNG, MGMT, MICA, MIF, MIR100, MIR101-1, MIR10A, MIR124-1, MIR124-2,
MIR124-3, MIR1246, MIR125A, MIR125B1, MIR125B2, MIR126, MIR133B, MIR135A1, MIR143, MIR145, MIR146A, MIR155, MIR17, MIR181A2, MIR182, MIR196A1, MIR196B, MIR19A, MIR200A, MIR203A, MIR205, MIR20A, MIR21, MIR214, MIR215,
MIR218-1, MIR218-2, MIR224, MIR23B, MIR27A, MIR29A, MIR302A, MIR31, MIR342, MIR34A, MIR367, MIR375, MIR424, MIR497, MIR506, MIR590, MIR9-1, MIR93, MIR944, MIR99A, MIR99B, MITF, MKI67, MMP1, MMP11,
MMP12, MMP14, MMP2, MMP7, MMP9, MPO, MSH2, MSI1, MSN, MT-CO2, MTA1, MTDH, MTHFD1, MTHFR, MTOR, MTR, MTRR, MUC16, MUC4, MVP, MYC, MYOCD, MYOD1, MZF1, NACC1,
NALCN, NANOG, NAT2, NDRG1, NDRG2, NDUFA13, NDUFB8, NEDD9, NES, NEU1, NFE2L2, NFKB1, NKX6-1, NLRP3, NME1, NOD2, NOS2, NOS3, NOTCH1, NOTCH3, NPAT, NPPB, NPY1R, NPY2R, NQO1,
NTN4, NTRK2, NUCKS1, NUMB, NUSAP1, OGDHL, OGG1, OLFM4, OPCML, OSMR, P2RX4, P2RX7, PARP1, PAX1, PAX2, PAX8, PCBP1, PCDH10, PCNA, PDCD1, PDCD4, PDGFRA, PDIA3, PDPN, PEBP1,
PEG3, PGD, PGF, PGR, PHACTR1, PHGDH, PIK3CA, PIK3CG, PIWIL4, PKM, PKP1, PLAU, PLK1, PLXNB1, PLXND1, PML, PMS2, PNMA2, POU2F3, POU4F1, POU5F1, PPP1R13L, PPP1R1C, PPP2R1B, PRDM2,
PRDM5, PRDX2, PRDX3, PRKAA1, PRKCA, PRKCD, PRKCZ, PRKDC, PRKN, PSMB5, PSMD10, PSMD9, PTCH1, PTEN, PTGER2, PTGER3, PTGER4, PTGER4P3, PTGS1, PTGS2, PTK2, PTPN11, PTPN6, PTPRR, PYCARD,
RAC1, RAD51, RAD52, RAPGEF1, RARB, RASSF1, RASSF2, RB1, RBL2, RBM17, RBP1, RECK, RELA, RETN, REV1, REV3L, RHOA, RHOB, RHOC, RLN1, RNASEL, ROCK1, ROCK2, RPS12, RPS19,
RRAS, RRM1, RRM2, RRM2B, RTN4, RUBCNL, RUNX3, RUVBL1, S100A2, S100A4, S100A8, S100A9, S100B, S100P, S100PBP, SAA@, SCGB3A1, SELE, SEM1, SEMA4D, SERPINA1, SERPINB3, SERPINB4, SERPINE1, SERPINH1,
SFN, SFRP1, SGMS1, SGMS2, SIAH1, SIPA1, SIRT1, SIX1, SKI, SKP2, SLC12A4, SLC12A5, SLC2A1, SLC39A6, SLC46A2, SLC4A2, SLC52A3, SLC7A5, SLC9A1, SLIT2, SLPI, SMAD1, SMAD2, SMAD3, SMAD4,
SMAD7, SMYD3, SNAI1, SOCS1, SOD2, SOX1, SOX2, SOX9, SP1, SP3, SPA17, SPAG5, SPARC, SPINT2, SPP1, SRC, SSB, ST14, ST3GAL4, ST6GAL1, STAT1, STAT3, STAT5A, STAT5B, STC1,
STIM1, STK11, STMN1, STMN2, SYCP3, SYK, TACC3, TACSTD2, TADA3, TAP1, TAP2, TBL1XR1, TEK, TERC, TERT, TFAM, TFPI2, TGFB1, TGFB2, TGFB3, TGM2, THAP1, THBD, TIMP1, TIMP2,
TIMP4, TK1, TKTL1, TLR1, TLR2, TLR3, TLR4, TLR5, TLR7, TLR8, TLR9, TMPO, TMPOP2, TMPRSS4, TMSB4X, TNC, TNF, TNFAIP8, TNFRSF11B, TNFRSF1A, TNFSF12, TNKS2, TOP2A, TP53, TP53BP1,
TP53INP1, TP63, TP73, TPX2, TRA2B, TRAF3IP2, TRPV1, TSG101, TSLP, TSPAN1, TUSC8, TWIST1, TWIST2, TYMP, TYMS, UBB, UBE2S, UBE3A, UCHL1, UCHL3, UCHL5, UHRF1, ULBP2, USP22, USP7,
UTF1, UTS2, VCAM1, VCAN, VDAC1, VDR, VEGFA, VEGFC, VEGFD, VIL1, VIM, VIPR1, VTCN1, WAPL, WFDC2, WIF1, WNT11, WRN, WWOX, XPC, XPO1, XRCC1, XRCC2, XRCC3, XRCC5,
XRCC6, YAP1, YBX1, YY1, ZEB1, ZFP36, ZIC2, ZNF268, ZNF350, ZNF384, ZNF521, ZNF582
